Organism: Mus musculus (genes given as human orthologs)
Source: Harmonizome dataset MPO Gene-Phenotype Associations
Set type: phenotype
Association: gene-phenotype associations from phenotyping studies of knockout mice
Measurement: association by various assays depending on phenotype

Genes (55):
- LAMA2 (laminin subunit alpha 2)
- CRYAB (crystallin alpha B)
- MTM1 (myotubularin 1)
- POMGNT1 (protein O-linked mannose N-acetylglucosaminyltransferase 1 (beta 1,2-))
- TLN2 (talin 2)
- MEOX2 (mesenchyme homeobox 2)
- APP (amyloid beta precursor protein)
- CHKB (choline kinase beta)
- SGCB (sarcoglycan beta)
- DES (desmin)
- DMD (dystrophin)
- DAG1 (dystroglycan 1)
- SRPK3 (SRSF protein kinase 3)
- MYF5 (myogenic factor 5)
- LARGE1 (LARGE xylosyl- and glucuronyltransferase 1)
- ITGA7 (integrin subunit alpha 7)
- RYR1 (ryanodine receptor 1)
- TRIM72 (tripartite motif containing 72)
- HSPG2 (heparan sulfate proteoglycan 2)
- SAMD4A (sterile alpha motif domain containing 4A)
- CACNA1S (calcium voltage-gated channel subunit alpha1 S)
- CAPN3 (calpain 3)
- TTN (titin)
- SYNE1 (spectrin repeat containing nuclear envelope protein 1)
- PLEC (plectin)
- LAMC1 (laminin subunit gamma 1)
- COL6A1 (collagen type VI alpha 1 chain)
- FBN2 (fibrillin 2)
- MMP14 (matrix metallopeptidase 14)
- XK (X-linked Kx blood group antigen, Kell and VPS13A binding protein)
- FKRP (fukutin related protein)
- EPG5 (ectopic P-granules 5 autophagy tethering factor)
- ALS2 (alsin Rho guanine nucleotide exchange factor ALS2)
- TCAP (titin-cap)
- VCP (valosin containing protein)
- DYSF (dysferlin)
- MYH4 (myosin heavy chain 4)
- DNM2 (dynamin 2)
- COMP (cartilage oligomeric matrix protein)
- PFKM (phosphofructokinase, muscle)
- LMNA (lamin A/C)
- SELENON (selenoprotein N)
- FLNC (filamin C)
- SCYL1 (SCY1 like pseudokinase 1)
- OBSCN (obscurin, cytoskeletal calmodulin and titin-interacting RhoGEF)
- MBNL2 (muscleblind like splicing regulator 2)
- NRG1 (neuregulin 1)
- COL6A3 (collagen type VI alpha 3 chain)
- MBNL1 (muscleblind like splicing regulator 1)
- TRIM32 (tripartite motif containing 32)
- SGCA (sarcoglycan alpha)
- AR (androgen receptor)
- H6PD (hexose-6-phosphate dehydrogenase/glucose 1-dehydrogenase)
- AFG3L2 (AFG3 like matrix AAA peptidase subunit 2)
- IGHMBP2 (immunoglobulin mu DNA binding protein 2)

Set: centrally nucleated skeletal muscle fibers
An abnormality in which the nuclei of sarcomeres take on an abnormally central localization (or in which this feature is found in an increased proportion of muscle cells). (Human Phenotype Ontology, HP_0003687)
Link: http://www.informatics.jax.org/searches/Phat.cgi?id=MP:0009404
